Organism: Homo sapiens
Source: miEAA, NPInter mature

microRNAs (61):
- hsa-miR-106a-3p
- hsa-miR-106b-3p
- hsa-miR-10a-3p
- hsa-miR-10b-3p
- hsa-miR-1257
- hsa-miR-1258
- hsa-miR-125a-3p
- hsa-miR-125b-5p
- hsa-miR-154-3p
- hsa-miR-183-3p
- hsa-miR-199a-3p
- hsa-miR-199b-3p
- hsa-miR-20b-3p
- hsa-miR-212-5p
- hsa-miR-216a-3p
- hsa-miR-224-3p
- hsa-miR-25-3p
- hsa-miR-28-3p
- hsa-miR-302a-3p
- hsa-miR-302b-3p
- hsa-miR-302d-3p
- hsa-miR-302e
- hsa-miR-3139
- hsa-miR-3182
- hsa-miR-338-3p
- hsa-miR-33a-3p
- hsa-miR-340-3p
- hsa-miR-363-5p
- hsa-miR-367-3p
- hsa-miR-372-3p
- hsa-miR-373-3p
- hsa-miR-374c-5p
- hsa-miR-378a-3p
- hsa-miR-378b
- hsa-miR-378c
- hsa-miR-422a
- hsa-miR-4307
- hsa-miR-4310
- hsa-miR-4319
- hsa-miR-4735-5p
- hsa-miR-487a-3p
- hsa-miR-519d-3p
- hsa-miR-520a-5p
- hsa-miR-520b-3p
- hsa-miR-520c-3p
- hsa-miR-520d-5p
- hsa-miR-520e-3p
- hsa-miR-520g-3p
- hsa-miR-520h
- hsa-miR-522-3p
- hsa-miR-526b-3p
- hsa-miR-548l
- hsa-miR-548n
- hsa-miR-562
- hsa-miR-655-3p
- hsa-miR-708-3p
- hsa-miR-92a-1-5p
- hsa-miR-92b-3p
- hsa-miR-93-3p
- hsa-miR-944
- hsa-miR-96-3p

microRNA set: CCNC
